Organism: Sus scrofa
Source: Gene Ontology annotations
Aspect: molecular function
Evidence codes: IBA biological aspect of ancestor; IEA electronic annotation

Genes annotated directly (2):
- ADRA2A (adrenoceptor alpha 2A): enables, IEA
- APLP1 (amyloid beta precursor like protein 1): enables, IBA; IEA

GO term: alpha-2C adrenergic receptor binding
Binding to an alpha-2C adrenergic receptor.
Identifier: GO:0031696
Parent terms: is a adrenergic receptor binding
